# ureteropelvic junction obstruction

Organism: Rattus norvegicus
Source: Rat Genome Database disease ontology annotations
Evidence codes: ISO sequence orthology

A urinary tract obstruction characterized by a blockage at the renal pelvis where the kidney attaches to the ureter.

Genes annotated directly (6):
- Bmp7 (bone morphogenetic protein 7): ISO from ClinVar PMID:27657687
- Igdcc4 (immunoglobulin superfamily, DCC subclass, member 4): ISO from ClinVar
- Man2b1 (mannosidase, alpha, class 2B, member 1): ISO from ClinVar PMID:16199547
- Robo2 (roundabout guidance receptor 2): ISO from ClinVar PMID:25741868
- Sptbn4 (spectrin, beta, non-erythrocytic 4): ISO from ClinVar
- Tbl1x (transducin (beta)-like 1 X-linked): ISO from ClinVar PMID:22050706

Further genes annotated to more specific terms (4):
Mmp9 Timp1 Tbx18 Bmp4

Identifier: DOID:0111145
Parent terms: is a congenital anomalies of the kidney and urinary tract; is a urinary tract obstruction
Child terms with annotated genes: congenital anomalies of the kidney and urinary tract 2 (4)
